Organism: Homo sapiens
Source: Harmonizome dataset ENCODE Transcription Factor Targets (part 2 of 3)
Set type: transcription factor
Association: target gene-transcription factor associations by binding of transcription factor near transcription start site of gene
Measurement: transcription factor DNA-binding by ChIP-seq

Genes, continued:
TNPO3, ELOVL5, TTC33, SNX14, VTA1, WFDC2, AAAS, H4C16, GTF2E1, SNORD88B, MB21D2, PAWR, TRIM35, MTMR11, PATZ1, AHR, PAAF1, CDC40, GPR151, RAB1A, PPCDC, SLC9A8, MIR3654, NRROS, WDR53,
DBX1, ADAMTS19, DDX51, DONSON, LTK, ABHD18, RIN1, KANK1, ZBTB25, GCH1, GTF2IRD1, NUTM1, TNFAIP8, DGAT2, SLIRP-OT1, FLT3LG, PSMA3, RAPGEF2, MRPS2, SHANK3, C8orf44, TXNL4B, MUL1, TMEM87A, SPATA2,
SFXN4, UVSSA, VPS37C, ZNF496, RGMA, PITPNM1, XRCC2, LINC00612, RCHY1, CYP51A1, MARS1, NPHS1, SKIDA1, SNURF, TUBGCP3, H2BC7, UBE2M, RTKN, ATP8B2, POP4, N4BP2L2, TMPO, WDR36, C9orf153, SNORD15B,
OFD1, MTMR8, HIVEP2, NUSAP1, PURG, HSBP1, PELI3, RFPL2, DHH, LINC02716, SF3A2, ERCC5, MED13, C1orf220, MRPL15, FBF1, BKGD, NDRG4, IRF2, ZNF827, RPL11, SNRPE, FGFBP3, NRSN2, PNISR,
PRODH, IFT70A, FIGLA, CXCL2, ZNHIT6, HIPK1, KLHL35, REX1BD, ZNF524, SPATA18, FZD3, KPNA2, PASK, STUM, RPL6, ZNF511, PLS3, PANK1, MIR4678, TPD52L1, ACTR3, DOLK, CLDN23, CCDC142, LTN1,
TSN, RNF2, PLRG1, NEK9, CAPN5, CSTF1, LINC03040, RFX1, RPL13, SNORD110, PLXDC2, PRKAG3, RMND5B, NEDD1, TEX14, PHF23, LOC100505549, ZNF180, MBTD1, PGM1, CWC27, SNORA26, RPA2, PPP1R15A, AP5M1,
FKBP1A, SUCLG1, KLHL8, TMEM95, ATP2C2, SNRK, UBE2G2, PRR14L, ISY1, POLR3B, C17orf107, KCNQ1DN, RMI1, MRPS10, TRIM33, FBXO45, TSSC4, ISG20L2, LIPG, MRPS16, ERN1, GTF3C6, KCNK13, MAP2K7, MRPL34,
H4C1, LRRC37A3, MED13L, SMARCA5, ACADVL, AGGF1, PLK3, CMTM8, SRSF10, SEC14L5, STK4, ZDHHC24, SLC30A10, EIF3A, LYPD2, MYL4, SLC35B4, FXYD5, RAB40C, RRP1B, DNASE2, ATP6V1F, ABHD14A, DACH2, CRIPT,
MYO19, PBK, ZNF384, WBP4, KPNA3, ARSK, SLTM, ASH1L, H2BC20P, ARHGEF11, NRG3, NGB, TENT2, HAUS8, CIDECP1, GXYLT1, SF3B6, GDAP2, MIR4638, LOX, NEU1, ARMCX5, WWC2, TKFC, TMEM62,
LOC100128398, SESN2, LOC100268168, ZFX, EARS2, TMED5, RAB1B, RPS6KC1, SLC40A1, UNK, FBXO6, KDM1A, SEPTIN2, CDKN2AIP, HYCC1, SNORA24, RBM33, UPF1, GPR176, GMPS, PUS1, TBCE, ATG3, H1-3, DNAJC11,
CARMIL1, LINC02210, SNRPA1, KIT, TPD52L2, OGT, APAF1, HERC4, ZNF446, USP33, CFAP276, HMMR, KCNJ6, ATF6, TRMT61A, CSAG1, SINHCAF, SPAG5, THUMPD1, NCK1, EMD, ISCA1, ATG10, RPS3A, NCR3LG1,
PTPN18, CEP170, ACTN1, UBTD2, DHPS, LIPT1, MTF1, EPRS1, PTK7, WNK1, SEMA3G, TMEM106B, MDH1, ABCA2, ERP44, LINC01465, OTUD4, OPA3, PET100, CCDC107, ESCO1, TBXAS1, MIR302C, NEDD8-MDP1, ZNF480,
LEF1, PRDX2, TAF1B, GOSR1, TMEM209, SLC7A6, ZNF528, SNORA20, LHB, MDN1, MIR3065, DDX18, MRPL10, HEXB, DTL, CYP2S1, RAB30, CHMP4C, SLC6A5, GID4, BAZ2B, TBX3, MIEF1, LOC339807, KAT7,
ST6GAL1, ZNF296, MTA1, ZSCAN26, NFX1, RPLP2, POGLUT2, SNORD4A, TCEAL7, SAXO2, ABHD11, RAB3C, MIR4700, SPMIP5, GNRHR2, SLC35B3, UFL1, ISX, WDR12, ARAP1, LOC100132356, EMBP1, AGO1, ATP11B, SIRT4,
ZNF302, RNF169, OLFML2B, MIR3138, MINDY3, TCERG1, SMAGP, OR2T1, ZNF768, ZNF75A, FOXA3, SMCHD1, DUSP23, CSKMT, TTC19, MIR657, SNAI3, UBE2F-SCLY, ADAM9, NUDCD3, SLC10A4, ZNF646, GLG1, THAP9, SPRED2,
UNC79, PCDHGB6, MACIR, MIR3663, ALAD, HMGN4, TFPT, RCC2, TSGA10, ZDHHC3, SSC5D, MTG1, LAMP3, GLRX5, MEIS2, CCDC80, IL17RC, OTUD7B, ALG12, GEMIN7, SCNN1B, TRMT5, TRA2A, SUPT4H1, IPO4,
KNTC1, G2E3, DDN, RBAK-RBAKDN, LRIG2, FH, ARHGEF39, MBD6, PFDN2, MRPL54, RAB24, MAPK1IP1L, SYCE2, PYCARD, PCF11, LRCH3, ASAH1, TMEM129, NLGN3, RPL21P28, SSBP4, FOS, RPS4Y1, TWSG1, NUP88,
RPF1, MIR4741, ZNF385A, HMGA1, LRRTM1, NOL8, UBE3D, ZNRD2, FGF1, UGT2A3, MNS1, LOC100505835, NOTCH3, PUM1, DHX37, TAF9, SEC63, SUSD3, TXNL1, QPCTL, FOXN1, MIR367, HOXB7, MCCC2, NDC80,
SOST, COPB1, WNK4, SPRY4, OS9, BET1, TXNDC12, NMNAT3, LDAH, LOC286238, ITGAV, MIR4522, MIR1470, CLDN4, ST6GALNAC4, CCDC163, CHEK2, RHPN1, SRF, RCAN2, ARMC7, PIGV, MIR451B, HTR5A, PLXNB3,
MYF5, TMEM150A, IKZF4, FSAF1, ARRDC2, MKX, KIF18A, CFAP119, FGF17, ZNF670-ZNF695, MIR1915, HTRA4, EIF4ENIF1, SPDEF, LOC100507373, CPNE8, CASTOR1, ZC3H11A, INPPL1, NCOA6, DPP3, CFAP97D1, ENSA, PPP3CA-DT, POLR2A,
ZNF518A, UBE2G1, TIMM44, KIF9, ING5, NADK2, MTHFS, TRIM7, ACBD4, TBC1D2, KIAA1586, SERINC1, GIPC1, KMT5B, UNC13D, MIR4745, TPX2, SLC61A1, ZKSCAN7, DTWD1, PARP12, ZACN, DEGS1, GPBP1, YWHAE,
LDHB, DNAJC28, GCHFR, GRAMD2A, COQ10A, TFAP2D, TIMP1, TDG, WDR59, SLC5A6, ZDHHC5, DDX54, MAP1LC3B, RPL39L, KLHL12, GCNA, NEMP2, KRTCAP2, LDB1, CHURC1, ERBB2, TTL, H2AC16, CHST11, BTRC,
LINS1, BDP1, GPR137C, RNF168, C20orf144, NFAT5, MTHFD1, MATN4, GALNT18, KDM3A, CLDND2, PPP1R7, IFITM5, LMBR1L, NECTIN4, SOCS4, IRAG1-AS1, PA2G4, CHAC2, BLTP3A, OSBPL8, CNKSR1, ODAD3, TMEM50A, GATC,
DNMT3A, WDR48, ZNF706, DEDD2, PREPL, U2AF1L4, CSF1, NHLRC1, ANGEL1, CDC42EP4, FRRS1L, CLK2, AUP1, SLC39A13, PFDN1, PIK3R2, DDX46, CD99L2, JMJD7, FAM216A, RASL12, TOMM6, SARM1, TRIM58, PHF12,
SLMAP, CNTLN, F11, TLNRD1, KRT19, PIN4, SLC35E1, ZNF292, KANSL1L, MIR1224, EPN1, ZNF764, AKR7A2, UBQLN4, FZD4, TTC39B, SLITRK5, IRGQ, RTL8A, SART1, SLC25A14, C1orf56, HES1, NBEAL1, DAAM1,
TEX264, ATXN8OS, P3H3, POGLUT3, NDUFA2, BRSK2, GYPC, MUC1, ZNF573, RASSF10, HBE1, KIF18B, SHISA2, QSOX1, GALNT17, PLPP6, NEIL1, MST1, BIRC7, SLC12A4, CCDC110, PIERCE1, ZNF32, OR51B5, RGS7,
PSMD9, GABBR2, LUZP6, CSNK1E, ABHD5, PPP3CC, INSR, CYP2U1, ZNF843, MOCS3, HMGB2, MIR4289, PSTPIP2, UIMC1, CGRRF1, MORN5, WDR20, FBXL19, NASP, MCM3, SNORA11B, PHB2, NEDD8, NEURL4, FOSL2,
FKBP2, DHX29, RDX, DNAJB14, SOS2, APRT, DCLRE1B, UTP14A, MIR92B, SRPK1, CENPL, MAIP1, PUS10, H2BC12, NUMA1, LOC143666, AGO3, VPS11, HTR1A, ATL3, BLTP3B, RPL36AL, BRD1, TRMT6, RDH10,
C1RL, RSPRY1, ADPRM, ATP1A1-AS1, TTC4, MIR3191, WDR75, SLC38A5, PPARGC1B, TAF6, SNORD96B, SNORD116-12, ABCC5, PIGY, NTMT1, MCAM, HECTD3, TRAPPC9, ZFAND5, TNFSF15, STC1, F13A1, LITAF, ALDH7A1, SKIC3,
SLX4, LAG3, ABCD3, BTG2, RPL36A, ATG16L2, LOC440028, THSD1P1, TMT1A, MMP16, RAP1GAP2, CLCN3, NAA35, TAF2, CALCA, TROAP, DYNLT1, PCDHGC3, MIR4645, ZCCHC3, RNF11, METTL25B, MAPKAP1, ZER1, CLASP2,
FHOD3, SFXN5, LSM10, NUDCD2, CHCHD7, NSMCE2, ACY1, DCTPP1, UBE4A, NISCH, MIR4732, PRICKLE1, PLEKHA7, KLF5, UNC45A, LSM4, RNF121, TOP1, PIGW, H2AX, NEUROD1, RAPGEF1, ZRANB3, LINC00339, ARHGEF12,
AFAP1, ABHD13, MED10, SCARNA13, ACBD3, DHDDS, RPL18A, NR1D2, STAG2, SECISBP2, RPS13, FAM3B, CXorf58, AREL1, RBKS, PWP2, SENP6, SNORD30, LIAS, DCUN1D5, SNORD28, SLC25A45, SNORD19B, HMX1, CANX,
SNHG9, LOC643923, H2AC8, SYPL1, TEK, CCDC121, JRKL, CALCB, MIR4519, ARID2, CAGE1, SETD6, GZMM, GOLGA2, NBR2, MAP2K1, PHOSPHO2-KLHL23, PTPN11, FBXL3, ZNF614, TAF11, DMTF1, TARS1, CD59, GABARAP,
HMOX2, NFKBID, CCDC59, MAT2B, ICAM4, ZNF621, PGM2, LSR, SLC2A13, SH3TC1, ZEB2, TMEM138, LOC100129148, SNORD116-22, PDE3B, NEMF, FUBP3, LRRC56, CTSC, PPP2R5D, MEGF9, BIK, P4HA1, MIR598, DNA2,
SLC2A1, USP43, LDHA, TMEM183BP, CABYR, FBXO17, CYSTM1, MAPK6, C15orf40, MIR548C, LOC652276, SLC35A5, RBM27, TMA16, ERC1, NR4A2, STON2, ANTXR2, CALR, TPR, U2SURP, GOLGB1, LACTB2, NFE2L3, TMEM86A,
CLK1, NDUFA7, GOLGA3, SNORA3B, FAM133B, BRWD1-AS1, H3C12, CITED2, STRIP1, LPIN3, ANKLE1, NKX2-5, IFRD2, COX7A2, TMEM126B, TMEM121B, SNORD59A, IST1, SLC43A1, STARD10, HEXIM1, ANGEL2, NT5DC1, LOC100506023, HP1BP3,
SKAP2, SNORD34, MROH6, ZNF780A, TMF1, USO1, RPP25, LRRN4CL, UTP23, SPIN3, SLC10A7, TOR2A, EIF2B4, RAMAC, TNFRSF19, IL6ST, EOGT, SERPINA12, POP1, ING3, LRRC14, PSKH1, ZNF485, ZBTB4, OGFOD1,
INKA1, EIPR1, RANBP3, RPL15, CCNI, ERCC6L2-AS1, SIRT1, TMLHE, SNORD20, KTI12, NOM1, PTCD3, PLEKHG2, TGFB1I1, CDH13, LINC00092, RPL5, TMEM260, GUCY2C, ZFC3H1, SLC39A3, BMS1, RHBDD2, KIAA1549, PLA2G4B,
SCCPDH, TERF1, DEF6, MTIF2, PSME4, RELL2, H2BC18, RASGRP1, ARFGEF1, UROS, MYL3, B4GALT1, TNC, PYDC1, MIRLET7I, MED21, POLG, BIVM, ELP2, OXNAD1, FTO, HNRNPU, ZNF663P, TMEM87B, CENPS-CORT,
TTC32, DET1, DNTTIP1, EIF4B, PGBD4, RBM4B, TEKT4, TRIM52, PSEN1, RAB5B, MIR3131, SFSWAP, RGS11, MSL3, ERH, VPS4B, NCBP1, ZC3H4, ATP6V0A1, EGLN3, USP10, ITSN1, EXOSC7, MRPL13, RBM18,
ZNF326, TRIP13, NEURL3, XRN1, DYNC1LI2, C1RL-AS1, ZNF771, ANAPC1, PTPDC1, RAD18, TGS1, TSNAX-DISC1, LRP2, FGFBP1, UPF3A, PDSS2, APPBP2, NRARP, TIPIN, SGTB, CCR6, NKX3-1, MIR3960, SNORA69, OAT,
MICAL2, COL4A2, MAFF, PYGB, GFM1, RPL4, RPL34, SNW1, HIBADH, MIR4708, MORN1, ZNF367, FKBP9, TARDBP, RPIA, TXNDC15, ACAA2, DAP3, PCNX1, CYB5B, CYB5A, ACAD9, SNHG8, ZNF33B, PCDH17,
TSSK3, TMEM139, BUB1, MIR3124, R3HCC1L, MICALL1, TM2D2, METTL13, SOCS3, ACAT2, PPP1R9B, MICAL3, MTCH1, AIFM3, HSF1, ZNF564, MIR3652, HBBP1, SUMF1, CLSTN3, VMA21, CCDC169, BAGE, GAD2, COX20,
BAG2, H2AC17, TTC17, ABHD14A-ACY1, ZBTB39, CCDC34, PDGFRA, ARHGEF7, SNORA55, PFKL, PRKAA1, SYNJ2BP, MIR3613, POU2F3, SLC50A1, MIR3199-1, NOL7, TMOD3, LIMK2, C5orf34, DNAJC14, FABP5, GMPPA, RTN3, NUFIP2,
PCBD1, ZNF580, TRIM37, EHD4, PPIL3, ZFP42, RAD50, MZF1, CDS2, NCAPH2, CS, GTF2H3, C1orf53, NAF1, DLX4, TBK1, FAM234A, BEX4, GPR146, LOC100129518, RRP36, MFAP3, ABI2, SNORD12B, MIRLET7B,
M6PR, PHF5A, EPB41L4B, HS2ST1, RBMX, NT5C3A, RP9, TPST1, PROSER1, CFAP57, CLNS1A, BRWD1, BRD8, GNPAT, NOAZFP, PGAP3, CDKL1, SRP54, CENPP, LOC100130093, LOC100287944, SEC23B, TRAPPC10, PROCA1, LRIF1,
ANAPC10, DUSP11, BICDL2, HK3, EFNA4, CASS4, FKTN, SELENOI, NBPF10, TXLNG, CCN1, ANKS1A, MRPL52, MSH6, ATP7B, SEPTIN10, P2RY11, AKAP8, DLAT, ZNF559, RWDD1, EPB42, EXOC1, C16orf95, AMPD3,
ERAP1, CDCA8, PTGR1, TNFRSF10B, DARS1, PARP6, NUDT5, RNF44, NFIC, MBLAC1, CCNL2, RBM6, MGC72080, COG6, BCLAF1, KHDC1, MIR4665, NAB2, GANC, ALKBH6, RNF19B, KIRREL3, PCDH9, CACNG3, RSRC1,
KIAA0753, LYRM7, PCED1A, NFATC2, LINC00265, CUL9, RAC3, CPAP, CBR1, MIR4292, AFG2B, LINC00471, ACVRL1, EVA1C, ZFR, CASD1, DNAJA3, TSFM, SFI1, MRPL46, SSR1, LMX1B, VEPH1, ZBTB11, ZNF280D,
ELOF1, MIR4482, ZNF581, MIR223, LNPK, VPS45, LRRC24, GOT2, CREM, KIAA0586, CLCC1, RPL22, MCTS1, HYKK, CIZ1, CNOT3, NR6A1, VPREB3, IL3RA, PABPC1, STARD4, ATP2A1, ITIH4, FAM24B-CUZD1, TRA2B,
MYL5, ARHGEF6, HACL2, MIR632, AGRP, ATG101, C2orf42, RNF149, MAP1S, PCCA, DSTYK, TEC, FBXL12, BAZ2A, MIR3690, KEAP1, PLEKHG5, YARS2, LOC100507557, AURKA, H3C11, ANXA2R, NEK4, TMCC2, ZNHIT1,
KIF2C, RPL37, MIR3661, E2F8, KIF20A, PML, RPP40, UBXN8, BTF3, DHRS7, POR, MBOAT1, PCDHB16, MPST, SDF2L1, HDHD2, TRMT11, NCAPG, ERI3, RHOB, CNTROB, ACTL10, BLM, SLC16A6, NFU1,
UBE2Q2P1, H2BC21, SLC9A3-OT1, PDE4A, MDGA1, STK16, SPOUT1, UBE2J1, SNORD86, RGL1, BAIAP2L2, REV1, NEBL, CSRP2, NBR1, GMPR2, P2RX4, RPL22L1, DSCAM, PAPOLA, EXOG, LZIC, COL15A1, NRDC, USP53,
UGCG, SLC33A1, TIAM1, RTRAF, MND1, SAC3D1, NIBAN3, DDX42, RABGAP1, SDF2, FBXL22, TAF4B, MAFG-AS1, RTEL1-TNFRSF6B, ZNF641, PARP16, TM2D3, SNORD33, LYAR, AKAP12, WRAP53, TPH2, THOP1, EDRF1, ZNF800,
DNAJB9, KCNT2, ARL15, SETDB2, NMNAT1, ZBTB41, LOC286190, MSH4, PRPF8, PACC1, RFX3, LYRM1, MLH1, CLMB, TMEM134, TMEM198, C2orf68, UBB, IZUMO4, TPD52, LIMA1, TIPARP-AS1, PTGIS, YAP1, FKBP1A-SDCBP2,
NOP16, ISCU, MIR3684, SNORA84, MRPS31, BIRC6, SELPLG, RPL37A, ZBTB48, RIF1, SCARB2, PAXX, GNPNAT1, CALU, NME7, TMSB10, ZNF691, DHX38, ANKRD13C-DT, SNF8, IQCH, GORAB, SLC7A5P2, CD209, SLC25A51,
GK5, ETNK1, SLC6A6, MTM1, ATP6V0E2, NIT1, BORCS8, CDS1, COG3, NT5C3B, RPS6KA5, SUGP1, SNORA57, BATF, SCARNA16, KIAA0825, INTS14, PBXIP1, CAPZA2, HMX3, HCRTR1, NALF2, ZSWIM7, MIR631, DDX4,
IDI2-AS1, SYCP2L, SIK3, XPC, ZFYVE9, GSTCD, PFN4, CFAP97, MAPKAPK5, PHACTR4, CORO1C, RIMS2, TTPAL, EXD2, RBM7, SPPL2B, CDKAL1, HMGCR, ICAM1, PMAIP1, LRBA, MBIP, IGF2BP3, TGFBI, ZNF276,
NHLRC3, LOC399815, METAP1D, RCL1, SCYL3, WASHC4, CSDC2, PIEZO2, RLF, MAK16, DEPDC1B, SMC6, NVL, CETN4P, ARHGEF3, PEX19, SEPTIN3, PKIA, ETV2, DCTN6, TDRP, GALNT11, EIF3J, MIR3190, N4BP1,
PRKRIP1, PUS3, ACO2, ZNFX1, PRIMA1, PTPRD, SDE2, DNAJC15, ZNF268, SNORD26, GABPB2, SKA2, DDX39A, PRDX5, SNORD45A, MRPL49, CCDC169-SOHLH2, PXN, ZNF418, PIKFYVE, FBXL15, KLHL23, MIR1286, UBLCP1, SPG7,
BRCA2, CBY1, LINC00051, CSNK1A1, DEPTOR, ZFP69B, AIG1, SLC25A53, NFIX, TIGD1, TFAM, SRCAP, RPRM, LOC100289361, MAML3, NFKBIA, MAP3K14, MIR1248, STYXL1, DMAC2L, ST13, PYCR1, MPC2, SETD2, PKMYT1,
FBXO16, TRIM41, CBR4, TEAD2, LOC400548, CELSR3, SERTAD4-AS1, TRAF3IP2-AS1, PHF21A, SLC35F2, DEPDC1, ZNF341, LAS1L, TMEM64, C7orf25, SPTLC1, SHC3, FLT1, ARGLU1, FKBP11, SENP3, SERHL2, SMYD3, GALC, TCF25,
PEX7, SNAP23, TADA1, SLC67A1-AS, EPCAM, TBCK, KATNIP, DLX5, FCHSD2, REST, PRR11, MRPS26, BOP1, MALL, HOMER1, HNRNPKP3, ZNF579, MIR1281, CYBRD1, C6orf141, SF3B4, ZNF250, BABAM1, FOXP4, ACER3,
ARPC1B, GOLPH3, GTPBP1, CYP8B1, DPF1, SRSF7, FAM151B, SNHG12, RBM15B, URB1, TADA2A, CEP350, MYL12B, GPR107, VMA22, RB1CC1, SCAMP5, POFUT4, TMEM192, NXT2, BOC, IFIH1, FAF2, POC5, BCL7C,
YAE1, PUS7L, RGL2, EIF4E2, AKNA, POLR2B, KIF3C, C5orf22, CLDN3, OPCML, DUSP6, BMPR2, GK, GCDH, C2orf76, SORBS1, H2AC11, SLC1A4, TMEM107, ARB2A, VPS33A, CCDC138, TST, UBAP2, SLC7A11,
MED7, ATP5MF, C21orf58, PEDS1, GDPD1, RNF122, SYNJ2, GSE1, AGRN, TNIP2, C1QL3, BAK1, SNX19, H1-10, N4BP2, RPL17, SHTN1, RASSF3, PYROXD1, CISD3, TIGD6, PRLR, PRPF38B, SWSAP1, EIF2S1,
OSGEPL1, HDGFL3, ITIH3, SV2B, RNF138P1, BEX1, CTSH, INIP, ALKBH5, GNA13, PTGER1, SCO2, FAM218A, ZFP62, HRAS, LOC100131691, CACNA1F, CCRL2, SNORD22, INTS4, TTC38, SEC14L1, MIR1208, MRTFB, CLHC1,
SLC26A2, FAM120A, CA5BP1, KRT86, CDH23, RNF214, RUBCN, ZNF783, MIR3940, GFI1B, FAM169A, LENEP, EEF1B2, CYC1, TULP2, LOC100499484, MIR3153, H3C6, TWIST1, ATP2B4, GATAD2A, ZNF204P, TSPAN33, ACVR1B, SPPL3,
SNORD124, LMAN2L, EIF1, LAGE3, ILF3, AP1B1, ALS2, MIR483, RNF146, PRKAB1, MSANTD2, RTL8C, NKX1-2, KLHL24, MIR3193, H3C10, BCO1, UBOX5, DNAJB5, FBXL13, MIR184, FADS3, SPMIP8, PRIM2, RHBDL1,
MRPS18C, TACC3, RAB21, RRP9, ZNF200, H3C2, RGS10, DNAJB6, PRKCSH, MOB4, MIR210HG, PTGDS, KLHL21, MYOD1, TAF4, COL6A4P1, RNF183, RIPK4, SPAG5-AS1, MIR338, ECHDC3, GTPBP8, SREBF2, P4HTM, TRAPPC4,
GPR68, AK8, PLAGL1, SLFN12, HDAC4, RBM26-AS1, ACSS2, SMARCC2, PTGIR, CHMP2A, APBA3, PPM1D, KMT2D, CHRM1, PXT1, ATAD2B, MIR648, CAV2, USP6NL, RUFY1, NKRF, GTSE1-DT, MBOAT7, MIR324, LOC730101,
COA6, PEX16, GAA, ZNF331, PLPP2, NIPBL, SNORD1C, MAML1, TMEM243, CHORDC1, GLYR1, LINC03042, SLC38A1, OR52D1, CNOT10, TLR10, MAP7D1, FAM133A, GGPS1, UCHL3, NMT1, RNF41, RAD17, SETD7, GMFB,
IER2, CCDC82, PLAUR, JUN, SMG7-AS1, CFAP298, TNS4, KCTD16, CPSF3, PIH1D2, VSIG2, RBM38, MIR302D, SNRPD2, RPS19BP1, BTAF1, H4C12, FLJ30679, BEND3, TK1, HBP1, BAIAP3, AGL, CFAP263, TAF3,
PSMD11, RDH11, VTI1B, PLEKHA4, ZNF653, NCKAP5L, PSENEN, SKIC8, RILP, FANCI, CIRSR, NECTIN2, TFIP11, TGIF2-RAB5IF, SEPTIN5, ATXN2, SLC4A1AP, DIPK1B, DIMT1, NABP2, FAM221A, EPB41L4A-AS1, CEMP1, FLCN, EPHA3,
RER1, KLHL9, LOC100507091, RBM12B, PSMA1, HVCN1, FBXL19-AS1, EPHA4, SENP3-EIF4A1, ZNF350, PLIN2, ZRANB2, MORN2, TRIM23, MUCL3, CARD19, MYG1, GNG3, TTI2, ERCC6L, GRP, COX17, CHRNG, ZNF672, MSL2,
EOMES, KLLN, VTRNA1-1, HEPH, TK2, SUPT20H, ANXA4, CDK5RAP2, LOC400927, FANCB, CSNK1G1, CCDC122, RPL36A-HNRNPH2, PTRH2, MAPK1, ANK1, H2BC5, MYSM1, SNORD58B, RUSC2, SNORD115-43, FIGN, SMC5, SNORD42B, SNORD42A,
DAPK2, MTMR4, COQ4, MED20, RIDA, ZC3H6, GIPC3, TMED7, DGKH, RPL23, IFI27L1, NDUFS7, TMOD1, AKR7A2P1, PRDM8, CAPZA1, MIR3176, PRSS37, ADAM23, HERPUD2, MGA, FLT3, GRPEL2, IKZF1, TMEM86B,
SEZ6, CXorf38, GATA2, RDH14, AFG3L2, H2BC10, PRMT6, LOC643770, RPS26, SLC7A1, DNM1L, FAM174C, STAG1, CRTC1, PF4, CECR3, HAX1, HECTD1, SP2, LOC100129931, SERP2, SLC39A11, WDR55, PRELID2, TBC1D3,
GPN1, UBE2Q2, USP9X, TTC36, ZFYVE26, NOC4L, ZSCAN31, SPRTN, LOC284080, BORCS6, EXOC2, TMEM65, FOXM1, SETD9, GNG8, UFC1, DPP9, ZNF484, TMEM187, SIPA1, CCT6B, COX14, MC1R, POLR2I, LUZP1,
ARID3A, IL17RB, RSAD1, TOMM40, SHOX2, IL2RB, KCNG3, ZNF79, AK9, BBS5, FEM1C, CITED1, WHAMM, ANKRD17, SNORD50B, FAM227B, PPP2R3B, TNS2, ARPC5L, ZNF146, LOC644961, RACK1, NEXN, PRRT2, MRPL42,
PABPN1, BTF3L4, RETREG3, POLR1G, RNF182, SNORA14B, SETX, ICE2, GTF2H1, MAZ, UGGT2, SLC15A2, PPP1R3B, NUMB, BTBD7, MICOS13, SLC25A19, OLMALINC, ZNF585B, ASB7, SLC43A2, PLA2G15, SNAPC3, ASS1, MTHFD2,
SNX16, AIFM2, WDR37, PLCD3, HSP90AA1, MRPL32, PCDHGC5, TESK2, SIKE1, MRPS25, TXNDC16, GSN, TMEM60, STAT5B, ANAPC16, TEDC1, TMEM94, ST3GAL3, PCSK7, PCNA, ZNF254, GSAP, SNORD25, GON7, RBM17,
GPS2, PRPF18, UBE2W, C21orf91, LPCAT1, YBEY, ST20-MTHFS, AVL9, C8orf44-SGK3, TP53I3, MGAT2, MIR339, ERLIN1, BAHD1, IMPACT, NSD2, NFIA, MYO5B, ARMH4, RSRC2, PELI1, OXER1, RPUSD4, HAUS1, FBXO28,
TRAP1, IMPA1, FAM111A, RIOK1, SHOC2, DDX6, POLD2, NECAP1, MAP10, FSD2, CLCN6, ZNF689, YJU2, ALG8, ZNF428, WDR62, NMI, SPAST, PTPMT1, USP32, ZFTRAF1, DDX23, CEBPZ, ITPK1, ARL3,
SNORA9, COQ5, MOB1B, TTC27, EP400, SACK1D, NFIL3, SEM1, GBA1, LOC100506368, SAR1B, ANKRD13D, HIRIP3, MIR615, ANKRD12, TOB2, DUSP7, FLNB, MIR129-1, BST2, CCNT1, KLHDC7B, DSC2, PPP4R3B, FIG4,
DNMT3B, TAF1, LHFPL6, SBSN, SARAF, NUCB1, GLIPR1L1, AGA, MIR4757, UBAC2-AS1, SLC2A8, ARFGEF2, LARP1, DPP7, PRP4K, ULBP1, NHERF2, B3GALNT2, ETFDH, CNOT11, UTP3, CMTM6, SNORA67, TPI1P2, TFAP4,
FDXR, ZBTB17, ST7L, LINC01011, PLK5, FOXO3, ARL1, TRAF5, PIM2, DNAJC2, GTF3A, TMEM98, LOC642852, PALB2, MED17, HSPA1L, SLC11A2, LPAR3, GGA1, NUP93, PDZD7, NARS2, FLVCR2, CPT2, IMP4,
IRS4, PRDM5, ZRSR2, GET1, PYROXD2, NSA2, PPP2R5A, TUBD1, PIK3R1, SNORA16A, SNORA27, PPP4C, HEG1, TLR5, TBX10, FBXL4, DHFR, TMEM198B, PKNOX2, CLIC2, PSMB3, NDUFS3, KAT5, TIMM21, PRXL2C,
LOC100507462, HMCES, MIR337, UQCC3, NR1H2, TMEM268, MLF2, MRPL18, SPCS1, CEP63, VPS26B, ATP8A2, FBN3, CLIC4, PARVA, FAM24B, MAGED1, TBL1XR1, MTOR, WDSUB1, SNORD58C, HNRNPA1L2, DNAI4, KMT2A, NDUFAF1,
DIAPH1, CDC42BPA, SEMA4C, SLC25A38, KCTD14, FGR, ZNF606, RNPS1, STUB1, MIR4658, CX3CL1, SAMD14, DDX27, ASIC1, SNORA3A, RTBDN, CDC37L1, CNR2, MRI1, LARP1B, RPS29, PPP2R1A, MTMR14, BTBD19, XAB2,
SYNGR4, RPL7A, TEKT4P2, HAGH, SERPINA13P, TES, ANP32B, ZNF106, SAMD4B, PTPN4, BCDIN3D, FAHD2A, GNPDA2, LOC100133315, CSTF2T, PPM1L, APOA4, NME9, SCMH1, H1-10-AS1, SDHC, PEX1, SNIP1, RAB43, PTPN23,
GPR153, CEP192, KDM6A, SLC25A3, ATP8B1, TRIM24, MFAP1, RCCD1, ABT1, SMURF1, RAD1, TNFAIP3, SPN, PPP1CC, MRPS30, ADAMTS1, SLC25A43, PEX5, HSPB6, CA4, AGFG2, TTTY10, BPHL, RRP15, RAMP2,
FBXO42, TGFB3, SNORA52, IP6K2, H4C11, ABCA11P, RBSN, RPS16, LHFPL4, ERCC3, KATNAL1, CD2AP, EXOC5, CSRNP1, SNORD58A, ELOVL6, OSGEP, IDH1, TNFRSF10C, ATF7IP, RCOR3, RNMT, POLR1B, TIMM9, PAK2,
EMC9, SCN11A, OSBPL3, CCNG2, SPI1, TTC28-AS1, RGS9BP, ORC5, BRINP3, POLR3D, JPX, TRIM46, ENOSF1, ARNT2, PMVK, HSD11B2, UBA6, MAPK9, SLC71A1, TXNDC5, LOC646626, PNN, DDIT4L, HNRNPA1P10, BBS4,
ESPNL, CEMIP, UCP3, SLEAR, SEC24B, ACBD6, WSB2, GARS1, YPEL4, MTHFR, ZDHHC18, PIM1, ADAMTS4, HBG1, MVK, ZNF766, AURKB, EBNA1BP2, SYNRG, NFE2L2, TMEM179B, STK35, TTR, BRIP1, BNC1,
PRPH2, PDIA3, CNPY2, MIR23AHG, ATF7IP2, SLC20A2, RABL3, KLF11, FTH1, IFNAR2, INTS12, LRP6, SPAG7, H2AC7, CENATAC, RXFP4, CT62, ARF5, INHBE, MTRFR, NKAIN4, RPTOR, PRMT7, CYB561, POLR2F,
SNX21, ASB3, ARMCX2, COPA, UBE2N, SNORD18B, MIR4722, SON, IGF2BP1, MIR3154, PTPRVP, ASF1A, TIGD3, NUDT9, CHDH, MBD5, FDFT1, SLAIN2, FZD9, INTS2, CDC73, CTNNAL1, CCDC97, MTFR2, TOR4A,
MORF4L1, DNASE1L1, ZNF397, DAZAP2, FANCD2, RBBP4, ZFAT, LMF2, C6orf120, ZC3H12C, IGFBP6, DICER1, SLIT2, DDHD1, C19orf73, GDPGP1, ZNF175, NCOA7, SLC35A3, UBE2B, HSPA2, ACACA, ZNF490, SPEF1, THG1L,
SNORA75, CDCA7, TUBB6, ATP8B3, KDM5B, DNASE1, MIR155HG, UBL3, TRPC1, SFT2D2, IL10RB, CPLANE2, ORC1, KIF11, KHDC4, TMEM245, GNPDA1, RAB5C, SRA1, ADNP, ITGA3, PLPP5, DRC8, TANGO6, TRIB3,
MED19, TRABD2A, SASS6, KANSL3, PLD6, L3HYPDH, LRTOMT, CPPED1, ARMH3, TESK1, ADIPOR2, APRG1, TECPR2, MIR5047, AMZ2P1, GSC, ZFAND1, MTREX, GNMT, IGSF22, CCND3, TREX2, MIR3619, LOC100506207, IQCN,
GDI2, TXN2, CRYBB1, PODNL1, G6PD, MON1A, MIR487A, KBTBD4, DCAF10, KRT10-AS1, BTBD18, STX11, DCP2, GARRE1, VSIG10L, LINC01621, KDM4C, EIF3L, ZNF445, PSAP, HPS1, MIR3143, H2AC19, BLOC1S3, STXBP5,
ZNF219, MPLKIP, GARIN5A, RPS15A, NGRN, FRMD5, GDF15, C12orf43, UBA2, STK38, GMEB2, ST8SIA6, CDC14A, MIR3184, POLB, FARS2, ZNF576, PGRMC2, ANKHD1-EIF4EBP3, TICRR, LOC100506746, KIAA1143, BCL10, HDHD5-AS1, PFKFB4,
ZCWPW1, HEMK2, RSBN1, GABRQ, PRAF2, WDR70, MIR600HG, HSF2BP, H2AC15, CDH3, MEPCE, NMD3, BAGE4, BYSL, HSPD1, ITLN2, ARL6IP6, POMK, TREML4, SNORD69, GRWD1, ID3, ATP5F1D, MTRF1L, MLYCD,
ATXN1, LAMTOR1, KATNA1, AARS1, PHOX2B, MIR4434, USP7, HTR1B, CEP83, GPN2, THAP1, LRRFIP2, PSMA2, UBFD1, FIRRM, NOP56, UGGT1, COMMD2, MISO1, SUFU, HABP4, AHCYL2, CAVIN2, DCAF8, PEX10,
DCAF7, BMAL2, DUS3L, NPTN, PDCD10, MRPS33, ODAD4, TTC3, C11orf58, PGAP2, PRKAR1A, MIF, LOC100129361, CHP2, CELF6, REEP3, SRSF6, ECH1, MEGF8, PRELID3A, ERBB3, CADM2, MIR302B, ENTPD6, MIR22,
PIGH, HSD17B11, MMAA, SLC25A11, CGGBP1, FLJ37035, SMIM13, HMGN2, CLN8, RNF166, ZMYM5, DHRS4, DPH3, INTS15, CBS, SOX5, ENTR1, CIPC, ORC6, SCAMP3, USH1G, LOC100128531, EIF4EBP1, MIR33A, RTTN,
CSDE1, LOXL3, MFSD12, IFT56, RBBP8NL, DCAF16, ZSCAN32, MOB3A, MRGBP, DPM3, RABGAP1L, NT5C, MRPL50, RHOT1, TGOLN2, RNF139, WDR3, FES, TSLIG3A, MAF1, GOLT1B, TRAPPC1, UGP2, C22orf15, SRRM1,
NUP35, TAC4, ZNF251, TYK2, ZBED6, DSCR8, ANKRA2, EPHA5, ATG7, SWI5, TRHDE, SLC27A5, PTP4A3, JOSD2, HEMGN, SMC1B, IRF2BPL, CHM, AHI1, BTG3, ARHGEF26, TEX22, C19orf53, TMTC2, ZNF271P

Gene list: SIRT6
sirtuin 6. This gene encodes a member of the sirtuin family of proteins, homologs to the yeast Sir2 protein. Members of the sirtuin family are characterized by a sirtuin core domain and grouped into four classes. The functions of human sirtuins have not yet been determined; however, yeast sirtuin proteins are known to regulate epigenetic gene silencing and suppress recombination of rDNA. Studies suggest that the human sirtuins may function as intracellular regulatory proteins with mono-ADP-ribosyltransferase activity. The protein encoded by this gene is included in class IV of the sirtuin family. Alternative splicing results in multiple transcript variants.[provided by RefSeq, Jul 2010] (NCBI Entrez Gene Database, 51548)
Link: http://www.ncbi.nlm.nih.gov/gene/51548
